Structure: somatic blastomere
Species: Caenorhabditis elegans
Database: Alliance of Genome Resources curated wild-type expression
Description: Embryonic cell which descends from the same parent cell as a germline blastomere.
Identifier: WBbt:0008447
Parent terms: is a embryonic cell
Child terms with annotated genes: C (21); AB (42); D (17); EMS (33)

Genes expressed here (2):
- sem-2 (Transcription factor sem-2): (Nematoda Life Stage, RNA in situ) PMID:26153233
- vbh-1 (RNA helicase): (Nematoda Life Stage, in situ reporter) PMID:17868112; (Nematoda Life Stage, immunohistochemistry) PMID:17868112

Further genes annotated to more specific terms (58):
aldo-2, apx-1, B0495.7, bub-1, cyb-3, dnc-1, era-1, fkh-2, ftt-2, gld-1, glp-1, gpa-16, gpd-2, hcp-1, hlh-2, inx-3, klp-16, med-1, med-2, mes-3, mex-1, mex-3, mex-6, mix-1, mom-2,
mrg-1, neg-1, nhr-2, oma-1, oma-2, ooc-5, pal-1, par-2, par-3, par-6, pes-10, pir-2, pkc-3, plk-1, plp-1, pos-1, scc-1, sdn-1, sdz-33, sdz-36, sdz-4, set-3, skn-1, sld-2, spat-1,
spn-4, sun-1, tes-1, tres-1, unc-40, unc-59, wago-4, wrm-1
